Organism: Caenorhabditis elegans
Source: Gene Ontology annotations
Aspect: biological process
Evidence codes: IEA electronic annotation

Genes annotated directly (1):
- scrt-1 (C2H2-type domain-containing protein): involved in, IEA

GO term: regulation of neural precursor cell proliferation
Any process that modulates the frequency, rate or extent of neural precursor cell proliferation.
Identifier: GO:2000177
Parent terms: is a regulation of cell population proliferation
Regulates: regulates neural precursor cell proliferation
